Gene set: WT1
Species: Homo sapiens
Database: Harmonizome dataset Pathway Commons Protein-Protein Interactions
Description: Wilms tumor 1. This gene encodes a transcription factor that contains four zinc-finger motifs at the C-terminus and a proline/glutamine-rich DNA-binding domain at the N-terminus. It has an essential role in the normal development of the urogenital system, and it is mutated in a small subset of patients with Wilms tumor. This gene exhibits complex tissue-specific and polymorphic imprinting pattern, with biallelic, and monoallelic expression from the maternal and paternal alleles in different tissues. Multiple transcript variants have been described. In several variants, there is evidence for the use of a non-AUG (CUG) translation initiation codon upstream of, and in-frame with the first AUG. Authors of PMID:7926762 also provide evidence that WT1 mRNA undergoes RNA editing in human and rat, and that this process is tissue-restricted and developmentally regulated. [provided by RefSeq, Mar 2015] (NCBI Entrez Gene Database, 7490)
Link: http://www.ncbi.nlm.nih.gov/gene/7490
Set type: interacting protein
Association: protein-protein associations from low-throughput or high-throughput protein-protein interaction data
Measurement: association by data aggregation

Genes (27):
TAOK1, NPM3, HSPA4, WTAP, ZNF205, PAX2, FHL2, SRC, WTIP, DNMT1, TP73, TP53, CIAO1, PAWR, EGR1, DVL3, AREG, MEN1, EZH2, MDM2, EWSR1, PRKACA, UBE2I, SUZ12, U2AF2,
CREBBP, TP63
